Organism: Homo sapiens
Source: Human Phenotype Ontology gene annotations

Genes with this phenotype in their diseases (2):
- COMP (cartilage oligomeric matrix protein): Pseudoachondroplasia (ORPHA:750, frequent)
- KIF22 (kinesin family member 22): spondyloepimetaphyseal dysplasia with multiple dislocations (OMIM:603546, 1/8)

Phenotype: Wind-swept deformity of the knees
The appearance of abnormal valgus deformity in one knee in association with varus deformity in the other.
Identifier: HP:0100531
Parent terms: is a Genu valgum; is a Genu varum
